Gene list: LINC01166
Species: Homo sapiens
Database: Enrichr library lncHUB lncRNA Co-Expression
Set type: genes whose expression correlates most with the named gene across public RNA-seq samples
Resource: https://amp.pharm.mssm.edu/lnchub/

Genes (100):
ACTL6B, ADGRA1, AMER3, AP3B2, ARHGEF25, ATP1A3, B4GAT1, BMP7, BSN, C16orf95, CAMK2B, CCKBR, CDK5R2, CELF3, CELF4, CEND1, CFAP46, CHD5, CNOT2, COL13A1, CPZ, DCTN2, DLG4, DMRTC1, DMRTC1B,
DNAJA2, DRD1, DTX3, DUSP26, EFCC1, FAIM2, FBXL16, FBXO31, FOXC2, FOXF1, FOXF2, FOXL1, FOXS1, FREM1, FRRS1L, GABRG2, GLI1, GNG3, GPR78, INA, JPH4, KCNMB4, KCNQ2, KIF1A, KNDC1,
LRFN2, MAGEE1, MAST1, MBD6, MYT1L, NAP1L3, NAP1L5, NAPB, NDRG4, NTN1, NYAP1, OPCML, OS9, PAK3, PCBP3, PCNT, PGBD2, PIP4K2C, PLCH2, PPP1R3F, PRICKLE1, PRRT1, PSD, PTCH1, PYGM,
R3HDM2, RAB3A, RAB3C, RD3L, RIMS3, RUNDC3A, SCAMP5, SCN3B, SCNN1D, SCUBE3, SLC8A2, SNAP91, SNTG2, ST8SIA3, SV2A, SVOP, SYN1, SYP, SYT1, TERF2IP, THAP2, UNC13A, UNC5A, UNC80, ZFC3H1
